lipid translocation
Drosophila melanogaster, Gene Ontology annotations

The translocation, or flipping, of lipid molecules from one monolayer of a membrane bilayer to the opposite monolayer.

Identifier: GO:0034204
Synonyms: intramembrane lipid transfer
Parent terms: is a lipid transport; is a regulation of membrane lipid distribution
Child terms with annotated genes: glycolipid translocation (1); phospholipid translocation (19)
Aspect: biological process
Evidence codes: IEA electronic annotation

Genes annotated directly: involved in, IEA (6):
CG13893, CG33298, CG4301, Mtp, rdgB, vib

Further genes annotated to more specific terms (18):
- Atg9 (Autophagy-related 9)
- ATP8A (ATPase 8A)
- ATP8B (ATPase 8B)
- Cdc50 (Cell division cycle 50)
- CG10353 (uncharacterized protein)
- CG13784 (uncharacterized protein)
- CG18635 (uncharacterized protein)
- CG3149 (uncharacterized protein)
- CG31729 (uncharacterized protein)
- CG32087 (uncharacterized protein)
- CG32579 (uncharacterized protein)
- CG6938 (uncharacterized protein)
- CG9084 (uncharacterized protein)
- CG9981 (uncharacterized protein)
- scramb1 (scramblase 1)
- scramb2 (scramblase 2)
- subdued (subdued)
- Tango5 (Transport and Golgi organization 5)
